Structure: procorpus
Species: Caenorhabditis elegans
Database: WormBase anatomy annotations
Description: anterior section of pharyngeal corpus.
Identifier: WBbt:0003713
Parent terms: is a pharyngeal segment; part of corpus
Child terms with annotated genes: e3 (4); e2 (206); e1 (4); pm3 (595); pm2 (579)
Further genes annotated only to more specific terms: 822

Genes expressed here (14):
- rib-1 (Exostosin-1 homolog): WBPaper00050624
- ncx-2 (Calx-beta domain-containing protein;Sodium/calcium exchanger membrane region domain-containing protein): WBPaper00043925
- chs-2 (Chitin synthase chs-2;chitin synthase): WBPaper00004881
- ent-2 (Equilibrative nucleoside transporter 3): WBPaper00024337
- ncx-8 (Sodium/calcium exchanger membrane region domain-containing protein): WBPaper00043925
- sox-2 (HMG box domain-containing protein;Transcription factor sox-2): WBPaper00042262
- gon-14 (HAT C-terminal dimerization domain-containing protein): WBPaper00024213
- ent-1 (Equilibrative nucleoside transporter 3): WBPaper00024337
- grd-13 (GRounDhog (hedgehog-like family)): WBPaper00028754
- unc-59 (Septin): WBPaper00058988
- nhr-63 (Nuclear Hormone Receptor family): WBPaper00029055
- F44A2.5 (MIF4G domain-containing protein): WBPaper00038444
- tat-2 (Phospholipid-transporting ATPase): WBPaper00032240; WBPaper00040902
- cyp-33E2 (CYtochrome P450 family): WBPaper00038127
